Organism: Homo sapiens
Source: Harmonizome dataset DisGeNET Gene-Disease Associations
Set type: disease
Association: gene-disease associations curated from genetic association studies
Measurement: genetic association by data aggregation from genome-wide association and other genetic association studies

Genes (28):
- BHMT (betaine--homocysteine S-methyltransferase)
- CCL2 (C-C motif chemokine ligand 2)
- CECR2 (CECR2 histone acetyl-lysine reader)
- CSF2 (colony stimulating factor 2)
- CYP1A2 (cytochrome P450 family 1 subfamily A member 2)
- FOLR1 (folate receptor alpha)
- FOLR2 (folate receptor beta)
- FUZ (fuzzy planar cell polarity protein)
- GHRL (ghrelin and obestatin prepropeptide)
- GLI3 (GLI family zinc finger 3)
- GRHL3 (grainyhead like transcription factor 3)
- IFNG (interferon gamma)
- INS (insulin)
- MTHFD1 (methylenetetrahydrofolate dehydrogenase, cyclohydrolase and formyltetrahydrofolate synthetase 1)
- MTHFR (methylenetetrahydrofolate reductase)
- NAT2 (N-acetyltransferase 2)
- NPY1R (neuropeptide Y receptor Y1)
- PAX3 (paired box 3)
- PRSS8 (serine protease 8)
- PYY (peptide YY)
- RRM1 (ribonucleotide reductase catalytic subunit M1)
- SKI (SKI proto-oncogene)
- SPINT2 (serine peptidase inhibitor, Kunitz type 2)
- TBXT (T-box transcription factor T)
- VANGL1 (VANGL planar cell polarity protein 1)
- VANGL2 (VANGL planar cell polarity protein 2)
- ZIC2 (Zic family zinc finger 2)
- ZIC5 (Zic family zinc finger 5)

Set: Spinal Cord Myelodysplasia
Link: https://www.disgenet.org/browser/0/1/0/C0344479
